dorsal hyoid arch
Danio rerio, ZFIN single-gene phenotypes, by affected structure or process

Identifier: ZFA:0001401
Synonyms: dorsal visceral arch 2
Parent terms: is a anatomical entity; is a anatomical cluster; part of suspensorium; part of pharyngeal arch 2 skeleton
Child terms with annotated genes: opercle (62); subopercle (1); hyomandibula (22); interopercle (1); symplectic (17); hyosymplectic cartilage (64)
Aspect: zebrafish anatomy

Genes whose perturbation gives this phenotype (2):
- sox32 (SRY-box transcription factor 32): (decreased size) sox32<ta56/ta56>; y1Tg ZDB-PUB-120106-5; (decreased size) sox32<ta56/ta56>; kca4Tg/+ ZDB-PUB-120106-5; (shape) sox32<ta56/ta56>; kca4Tg/+ ZDB-PUB-120106-5; 1 more
- ext2 (exostosin glycosyltransferase 2): (periderm decreased amount) ext2<tw25e/tw25e> ZDB-PUB-220914-11

Further genes annotated to more specific terms (128):
acvr2aa, acvr2ba, aldh1a2, atp2b1a, b3gat3, barx1, bil, brpf1, bum, ccn2a, ccn6, cfdp1, chd7, chn, clcn7, cnbpa, col11a2, crtap, cyp26b1, dcaf7, disp1, dlx1a, dlx2a, dlx5a, dmrt2b,
ece1, edn1, ednrab, egr1, emx2, fgf3, fgf8a, fgfr3, fosab, foxc1a, foxd3, foxe1, foxi1, foxl1, fras1, fsta, furina, gba1, gdf11, gfpt1, gnptab, gpc4, gper1, grem2b, h3-3a,
hamp, hdac1, hdac4, hes4, ids, ihha, irx7, itga5, itga8, jag1b, kat2a, kat2b, kat6a, l1camb, lit, lrp5, mecom, mef2ca, mmachc, msmo1, mynn, nkx2-5, nolc1, notch2, nr2f5,
nup62l, olfm1a, ostn, panx3, pappa2, pax9, pbx4, pes1, plcb3, polr1c, polr1d, pou3f3b, prdm16, ptch1, ptch2, rbm24a, rfc2, rfc5, ric1, rmrp, rnf2, rspo2, rspo3, runx3, sbds,
sec61a1a, shox, slc35b2, smarcal1, sox9a, sox9b, sp7, specc1, stat3, sufu, tfap2a, tfap2e, tgfb3, tp73, trpm7, tshz2, unm_t30354, unm_t30356, unm_t30363, unm_t30364, unm_t30462, unm_t30619, unm_t30734, unm_t31535, uxs1,
vgll2a, wdr82, wnt5b
